Apoptosis Block in Infected Cells
Homo sapiens, Enrichr library Elsevier Pathway Collection

Set type: genes taking part in a curated pathway
Resource: http://www.transgene.ru/disease-pathways/

Genes (32):
- MAP2K7 (mitogen-activated protein kinase kinase 7)
- TNFRSF1A (TNF receptor superfamily member 1A)
- CASP8 (caspase 8)
- MAP2K6 (mitogen-activated protein kinase kinase 6)
- FADD (Fas associated via death domain)
- CASP3 (caspase 3)
- FAS (Fas cell surface death receptor)
- TRAF2 (TNF receptor associated factor 2)
- MAP2K3 (mitogen-activated protein kinase kinase 3)
- BIRC2 (baculoviral IAP repeat containing 2)
- DIABLO (diablo IAP-binding mitochondrial protein)
- MAP3K5 (mitogen-activated protein kinase kinase kinase 5)
- S100B (S100 calcium binding protein B)
- CASP9 (caspase 9)
- CASP10 (caspase 10)
- MAPK8 (mitogen-activated protein kinase 8)
- CFLAR (CASP8 and FADD like apoptosis regulator)
- BID (BH3 interacting domain death agonist)
- MAP3K14 (mitogen-activated protein kinase kinase kinase 14)
- BIRC3 (baculoviral IAP repeat containing 3)
- TNFRSF1B (TNF receptor superfamily member 1B)
- BCL2 (BCL2 apoptosis regulator)
- NFKBIA (NFKB inhibitor alpha)
- TRADD (TNFRSF1A associated via death domain)
- DAXX (death domain associated protein)
- FASLG (Fas ligand)
- CYCS (cytochrome c, somatic)
- MAP3K7 (mitogen-activated protein kinase kinase kinase 7)
- BIRC5 (baculoviral IAP repeat containing 5)
- BAX (BCL2 associated X, apoptosis regulator)
- TNF (tumor necrosis factor)
- MAPK14 (mitogen-activated protein kinase 14)
